# resistance to chemicals: normal (geneticin)

Organism: Saccharomyces cerevisiae S288C
Source: Saccharomyces Genome Database phenotype annotations

Genes whose perturbation gives this phenotype (2):
- ERG11 (sterol 14-demethylase): null, classical genetics PMID:9717239
- CRH1 (transglycosylase): overexpression, classical genetics PMID:9717239

Parent terms: is a resistance to chemicals: normal
